pentose phosphate pathway (non-oxidative branch)
Homo sapiens, Biocyc, Enrichment Map gene sets

Identifier: NONOXIPENT-PWY

Genes (4):
TKT, RPIA, RPE, TALDO1
